daunorubicin metabolic process
Bos taurus, Gene Ontology annotations

The chemical reactions and pathways involving daunorubicin, a chemotherapeutic of the anthracycline family that is given as a treatment for some types of cancer.

Identifier: GO:0044597
Parent terms: is a glycoside metabolic process; is a polyketide metabolic process; is a ketone metabolic process
Aspect: biological process
Evidence codes: IBA biological aspect of ancestor; IEA electronic annotation

Genes annotated directly (2):
- CBR4 (carbonyl reductase 4): involved in, IEA
- AKR1A1 (aldo-keto reductase family 1 member A1): involved in, IEA

Genes annotated directly: involved in, IBA (4):
20ALPHA-HSD, AKR1C4, LOC132342107, LOC506594
